Organism: Arabidopsis thaliana
Source: Gene Ontology annotations
Aspect: molecular function
Evidence codes: EXP inferred from experiment; IBA biological aspect of ancestor; IDA direct assay; IEA electronic annotation

Genes annotated directly (2):
- PDF1A: enables, EXP PMID:11553738; IDA PMID:11733990; IEA; IBA
- PDF1B: enables, EXP PMID:11553738; IDA PMID:18412546; IEA

GO term: peptide deformylase activity
Catalysis of the reaction: formyl-L-methionyl peptide + H2O = formate + methionyl peptide.
Identifier: GO:0042586
Parent terms: is a hydrolase activity, acting on carbon-nitrogen (but not peptide) bonds, in linear amides
